Organism: Rattus norvegicus
Source: Gene Ontology annotations
Aspect: biological process
Evidence codes: IEA electronic annotation; IMP mutant phenotype; ISO sequence orthology; ISS sequence or structural similarity

Genes annotated directly (6):
- Apoe (apolipoprotein E): involved in, ISO
- Lrp2 (LDL receptor related protein 2): involved in, IMP PMID:10766831
- Pgrmc1 (progesterone receptor membrane component 1): involved in, ISS; IEA; ISO
- Pparg (peroxisome proliferator-activated receptor gamma): involved in, ISO
- Rxra (retinoid X receptor alpha): involved in, ISO
- Tmem97 (transmembrane protein 97): involved in, ISS; ISO

GO term: positive regulation of lipoprotein transport
Any process that activates or increases the rate or extent of lipoprotein transport.
Identifier: GO:0140077
Parent terms: is a positive regulation of protein transport; is a regulation of lipoprotein transport
Regulates: positively regulates lipoprotein transport
